Organism: Gallus gallus
Source: Gene Ontology annotations
Aspect: biological process
Evidence codes: IEA electronic annotation

Genes annotated directly: involved in, IEA (6):
- DNAJA4 (DnaJ heat shock protein family (Hsp40) member A4)
- DNAJB1 (DnaJ heat shock protein family (Hsp40) member B1)
- DNAJB2 (DnaJ heat shock protein family (Hsp40) member B2)
- DNAJB6 (DnaJ heat shock protein family (Hsp40) member B6)
- SACS (sacsin molecular chaperone)
- HSPA2 (heat shock protein family A (Hsp70) member 2)

Further genes annotated to more specific terms (1):
SORL1

GO term: negative regulation of inclusion body assembly
Any process that decreases the rate, frequency, or extent of inclusion body assembly. Inclusion body assembly is the aggregation, arrangement and bonding together of a set of components to form an inclusion body.
Identifier: GO:0090084
Parent terms: is a negative regulation of cellular component organization; is a regulation of inclusion body assembly
Regulates: negatively regulates inclusion body assembly
Child terms with annotated genes: negative regulation of neurofibrillary tangle assembly (1)
